Organism: Homo sapiens
Source: miEAA, GO Annotations indirect mature

microRNAs (142):
hsa-miR-6727-3p hsa-miR-30b-3p hsa-miR-661 hsa-miR-32-5p hsa-miR-4524a-3p hsa-miR-203b-3p hsa-miR-3675-3p hsa-miR-509-3p hsa-miR-4722-5p hsa-miR-302f hsa-miR-4279 hsa-miR-4694-3p hsa-miR-498-5p hsa-miR-3672 hsa-miR-1587 hsa-miR-335-5p hsa-miR-5694 hsa-miR-548t-3p hsa-miR-509-5p hsa-miR-6851-5p hsa-miR-4701-3p hsa-miR-6516-5p hsa-miR-8062 hsa-miR-466 hsa-miR-1262
hsa-miR-4684-5p hsa-miR-377-5p hsa-miR-508-5p hsa-miR-4418 hsa-miR-4674 hsa-miR-3689a-3p hsa-miR-4643 hsa-miR-4714-3p hsa-miR-6833-3p hsa-miR-135b-5p hsa-miR-1273h-5p hsa-miR-6893-5p hsa-miR-924 hsa-miR-6785-5p hsa-miR-3941 hsa-miR-8055 hsa-miR-3157-5p hsa-miR-6883-5p hsa-miR-4722-3p hsa-miR-6893-3p hsa-miR-1247-3p hsa-miR-6512-3p hsa-miR-455-3p hsa-miR-6799-5p hsa-miR-92b-3p
hsa-miR-6807-5p hsa-miR-3689d hsa-miR-325 hsa-miR-7853-5p hsa-miR-6124 hsa-miR-135a-5p hsa-miR-6849-3p hsa-miR-8485 hsa-miR-6780a-5p hsa-miR-3191-5p hsa-miR-4437 hsa-miR-6829-3p hsa-miR-219b-3p hsa-miR-139-3p hsa-miR-4728-5p hsa-miR-887-5p hsa-miR-7847-3p hsa-miR-509-3-5p hsa-miR-149-3p hsa-miR-4325 hsa-miR-25-3p hsa-miR-889-5p hsa-miR-1306-5p hsa-miR-4302 hsa-miR-6880-5p
hsa-miR-1976 hsa-miR-6809-3p hsa-miR-24-3p hsa-miR-6791-3p hsa-miR-6788-5p hsa-miR-6864-3p hsa-miR-4672 hsa-miR-4504 hsa-miR-1184 hsa-miR-7703 hsa-miR-224-3p hsa-miR-6808-5p hsa-miR-329-3p hsa-miR-7158-3p hsa-miR-367-3p hsa-miR-6499-3p hsa-miR-3620-5p hsa-miR-4789-5p hsa-miR-30c-1-3p hsa-miR-6747-3p hsa-miR-605-3p hsa-miR-370-3p hsa-miR-216b-3p hsa-miR-5583-3p hsa-miR-522-3p
hsa-miR-1304-3p hsa-miR-6774-5p hsa-miR-6830-3p hsa-miR-30c-2-3p hsa-miR-4768-3p hsa-miR-6086 hsa-miR-3978 hsa-miR-7156-3p hsa-miR-635 hsa-miR-3689b-3p hsa-miR-6736-5p hsa-miR-766-3p hsa-miR-105-5p hsa-miR-199a-5p hsa-miR-92a-3p hsa-miR-3148 hsa-miR-6776-5p hsa-miR-7975 hsa-miR-6742-3p hsa-miR-6720-5p hsa-miR-548c-3p hsa-miR-199b-5p hsa-miR-7106-5p hsa-miR-548ap-3p hsa-miR-6890-3p
hsa-miR-603 hsa-miR-363-3p hsa-miR-940 hsa-miR-3977 hsa-miR-6779-5p hsa-miR-3714 hsa-miR-548aa hsa-miR-362-3p hsa-miR-4797-5p hsa-miR-4284 hsa-miR-3689c hsa-miR-580-5p hsa-miR-5007-5p hsa-miR-3622b-5p hsa-miR-4768-5p hsa-miR-129-5p hsa-miR-6134

microRNA set: antigen receptor-mediated signaling pathway (GO:0050851)
